Organism: Homo sapiens
Source: Enrichr library Rummagene transcription factors
Set type: gene sets mined from supplementary tables of open-access papers
Resource: https://rummagene.com/

Genes (389):
AAMP, ACP1, ACTB, ADRM1, AGR2, ALDOA, ANAPC11, ANAPC16, ANXA2, ANXA2P2, AOPEP, AP1S1, AR, ARL3, ARPC4, ASS1, ATOX1, ATP1A1, ATP1B1, ATP5F1A, ATP5F1B, ATP5F1C, ATP5IF1, ATP5ME, ATP5MF,
ATP5MJ, ATP5PB, ATP6V0B, ATP6V0E1, ATP6V1G1, BASP1, BCAS1, BCAS3, BEX3, BLVRA, BRI3, BUB3, BUD23, C1QBP, CALM3, CANX, CAPZB, CAV1, CCDC85B, CCN5, CCND1, CCT3, CCT5, CD164, CD320,
CD63, CD9, CDC42, CDC42SE1, CDKN3, CEBPB, CHCHD3, CISD1, CLIC3, CLPP, COA4, COMT, COPS6, COPS9, COX4I1, COX6C, COX7A2, COX7A2L, COX7A2P2, COX7B, COX7C, COXFA4, CPE, CRB3, CRIP2,
CSTB, CTNNB1, CYBA, CYC1, CYP1B1, DCTPP1, DDIT4, DEF8, DHCR24, DHRS2, DKK1, DMKN, DNAJC15, DNAJC19, DUS1L, DYNC2I2, ECHS1, ECI1, EDF1, EEF1A1, EEF1A1P5, EEF1A2, EEF1B2, EI24, EIF3I,
EIF4A1, EIF5A, EIF5AL1, ELAPOR1, ELP2, ENO1, ETFA, ETFB, EVL, FAM174C, FBP1, FDX1, FHL2, FUS, GADD45B, GAL, GAPDH, GCSH, GDI2, GFRA1, GHITM, GLO1, GNAS, GNB2, GPR160,
GPRC5A, GPX4, GSTK1, GTF2I, H1-0, H2AJ, HAGHL, HINT1, HMGB1, HMGN2, HNRNPA2B1, HNRNPF, HNRNPH1, HOMER3, HSP90AA1, HSP90AA4P, HSP90AB1, HSP90AB3P, HSPA5, HSPA9, HSPB1, HSPB8, ID1, IER2, IER3,
IFI27, IFI27L1, IFI27L2, IL20, IMPDH2, INSIG1, IRX3, ISG20, JUNB, KCNK15, KIF22, KRT19, KRT80, LAGE3, LAMTOR1, LAMTOR4, LAPTM4B, LDLRAD4, LGALS1, LGALS3, LMAN2, LMNA, LMTK3, LRRC75A, LSM7,
MACROH2A1, MAGED2, MAGOH, MARCKSL1, MAZ, MCCC2, MDH2, MDK, MESP1, MGLL, MGP, MGST1, MICOS10, MIMS2, MPG, MRPL11, MRPL28, MRPL33, MRPL41, MRPL57, MRPS34, MSMB, MSRB2, MT-ND1, MT-ND2,
MT-ND4, MT-ND5, MT1X, MT2A, MTDH, MYL12A, MYL12B, MZT2A, MZT2B, NAA11, NCBP2AS2, NDUFA1, NDUFA11, NDUFA5, NDUFA8, NDUFAB1, NDUFB10, NDUFB2, NDUFB8, NDUFS5, NECAB1, NECTIN2, NENF, NHERF2, NMB,
NME1, NME3, NOP10, NPDC1, NPM1, NQO1, NR2F2, NUDC, NUPR1, OAS2, OAZ1, OST4, P4HB, PABPC1, PABPC3, PACSIN3, PARD6B, PCMT1, PCP4, PEBP1, PGAM1, PGAM4, PGK1, PHKG1, PHLDA2,
PHPT1, PIP4K2A, PKM, PMP22, POMP, PPA1, PPFIA1, PPIA, PPP3CA, PPP4C, PRDX1, PRDX2, PRSS23, PSMA3, PSMA4, PSMA7, PSMB1, PSMB4, PSMB6, PSMB7, PSMD4, PTP4A2, PTPMT1, RAC1, RAN,
RDX, REEP5, RERG, RGS16, RHOD, RNASEH2C, RNF7, RPL11, RPL30, RPL31, RPL35A, RPL36, RPL37A, RPL37AP8, RPL39L, RPL7A, RPS15, RPS15A, RPS18, RPS19, RPS25, RPS27A, RPS27L, RPS29, RPS6KB2,
RPS8, S100A10, S100A13, S100A14, S100A6, SAP18, SAR1A, SCD, SEC11A, SEMA3C, SERBP1, SET, SETSIP, SF3B6, SFPQ, SH3BGRL, SH3BGRL3, SIAH2, SKP1, SLC25A3, SLC25A39, SLC25A5, SLC39A6, SLC4A2, SLC7A5,
SMIM22, SNRPA1, SNX3, SPATS2L, SPDEF, SQSTM1, SRP14, SSBP1, STARD10, STC2, STMN1, STUB1, SUB1, SULF2, SUMO1, SURF2, SURF4, SUSD3, SYT10, TAF1D, TFF3, TIMM8B, TIMP1, TKT, TMED10,
TMEM134, TMEM147, TMEM40, TMEM59, TMEM64, TMSB4X, TPI1, TPM3, TPM4, TRA2A, TSPYL1, TSPYL6, TSTD1, TUBA1B, TUBB4B, TUFM, TXNDC17, TXNL4A, UBB, UBL3, UCP2, UQCR11, UQCRH, UQCRHL, UQCRQ,
VAMP8, VDAC1, VDAC2, VGF, XBP1, YBX1, YIF1A, YWHAE, ZFP36L2, ZG16B, ZNF593, ZNF706, ZNHIT1, ZNRF1

Gene set: PMC6522222-NIHMS977514-supplement-Sup Table 15.xlsx-WT3 WT5-Unnamed 0 POU6F2
Study: PMC6522222
